ICK (ciliogenesis associated kinase 1)
Homo sapiens, KEA3, PhosphoNetworks.rawKSI library

Content: substrates found on protein microarrays (PhosphoNetworks)

Substrates (24):
FGR, MDFI, TAF6, RAG2, WDR45B, PINX1, SMC1A, MBNL3, UBE2L3, SFMBT1, MYRF, CSRP3, LIG1, PER3, CD99L2, CSNK2A2, HLCS, ARHGAP20, EXOSC7, EZH1, PRKACA, NOC2L, PPP2R1B, PER1
